ICN 1229
Homo sapiens, DSigDB

Evidence: PubChem bioassay activity

Targets (1):
- SMN2 (survival of motor neuron 2, centromeric): Potency 15.8489 uM
